PMC10119310-41598 2023 33059 MOESM4 ESM.xlsx-KEGG-geneset-JUN JUN
Homo sapiens, Enrichr library Rummagene transcription factors

Study: PMC10119310
Set type: gene sets mined from supplementary tables of open-access papers
Resource: https://rummagene.com/

Genes (128):
- A4GALT (alpha 1,4-galactosyltransferase (P1PK blood group))
- AACS (acetoacetyl-CoA synthetase)
- ABCA7 (ATP binding cassette subfamily A member 7)
- ACO1 (aconitase 1)
- ACOT4 (acyl-CoA thioesterase 4)
- ACP4 (acid phosphatase 4)
- ACSS2 (acyl-CoA synthetase short chain family member 2)
- ADCY9 (adenylate cyclase 9)
- AFDN (afadin, adherens junction formation factor)
- ALAS1 (5'-aminolevulinate synthase 1)
- ALDH1A3 (aldehyde dehydrogenase 1 family member A3)
- ALG13 (ALG13 UDP-N-acetylglucosaminyltransferase subunit)
- AMD1 (adenosylmethionine decarboxylase 1)
- AOX1 (aldehyde oxidase 1)
- ATG4A (autophagy related 4A cysteine peptidase)
- ATP6V1G1 (ATPase H+ transporting V1 subunit G1)
- B3GNT4 (UDP-GlcNAc:betaGal beta-1,3-N-acetylglucosaminyltransferase 4)
- CA5A (carbonic anhydrase 5A)
- CACNA2D1 (calcium voltage-gated channel auxiliary subunit alpha2delta 1)
- CALM2 (calmodulin 2)
- CARS2 (cysteinyl-tRNA synthetase 2, mitochondrial)
- CASP9 (caspase 9)
- CCL26 (C-C motif chemokine ligand 26)
- CD80 (CD80 molecule)
- CDC16 (cell division cycle 16)
- CDH5 (cadherin 5)
- CHST2 (carbohydrate sulfotransferase 2)
- CNDP1 (carnosine dipeptidase 1)
- CPT1A (carnitine palmitoyltransferase 1A)
- CXCL10 (C-X-C motif chemokine ligand 10)
- CYP2E1 (cytochrome P450 family 2 subfamily E member 1)
- CYP2F1 (cytochrome P450 family 2 subfamily F member 1)
- CYP2F2P (cytochrome P450 family 2 subfamily F member 2, pseudogene)
- CYP46A1 (cytochrome P450 family 46 subfamily A member 1)
- DNA2 (DNA replication helicase/nuclease 2)
- DSE (dermatan sulfate epimerase)
- E2F1 (E2F transcription factor 1)
- EFTUD2 (elongation factor Tu GTP binding domain containing 2)
- ENGASE (endo-beta-N-acetylglucosaminidase)
- ENPP2 (ectonucleotide pyrophosphatase/phosphodiesterase 2)
- ENPP3 (ectonucleotide pyrophosphatase/phosphodiesterase 3)
- EPHX2 (epoxide hydrolase 2)
- F2 (coagulation factor II, thrombin)
- F2R (coagulation factor II thrombin receptor)
- FCGR1A (Fc gamma receptor Ia)
- FCGR1BP (Fc gamma receptor Ib, pseudogene)
- GAL3ST1 (galactose-3-O-sulfotransferase 1)
- GALNT4 (polypeptide N-acetylgalactosaminyltransferase 4)
- GCK (glucokinase)
- GGPS1 (geranylgeranyl diphosphate synthase 1)
- GGT7 (gamma-glutamyltransferase 7)
- GLUD1 (glutamate dehydrogenase 1)
- GLUD2 (glutamate dehydrogenase 2)
- GP1BA (glycoprotein Ib platelet subunit alpha)
- GRM5 (glutamate metabotropic receptor 5)
- HES5 (hes family bHLH transcription factor 5)
- HHIP (hedgehog interacting protein)
- HLA-DOA (major histocompatibility complex, class II, DO alpha)
- HLA-DRB1 (major histocompatibility complex, class II, DR beta 1)
- HLA-DRB3 (major histocompatibility complex, class II, DR beta 3)
- HLA-DRB4 (major histocompatibility complex, class II, DR beta 4)
- HLA-DRB5 (major histocompatibility complex, class II, DR beta 5)
- HRAS (HRas proto-oncogene, GTPase)
- HS3ST3A1 (heparan sulfate-glucosamine 3-sulfotransferase 3A1)
- HS3ST5 (heparan sulfate-glucosamine 3-sulfotransferase 5)
- IDH3B (isocitrate dehydrogenase (NAD(+)) 3 non-catalytic subunit beta)
- JMJD7-PLA2G4B (JMJD7-PLA2G4B readthrough)
- JUN (Jun proto-oncogene, AP-1 transcription factor subunit)
- LNPEP (leucyl and cystinyl aminopeptidase)
- LSM5 (LSM5 homolog, U6 small nuclear RNA and mRNA degradation associated)
- MAOB (monoamine oxidase B)
- MBOAT2 (membrane bound glycerophospholipid O-acyltransferase 2)
- METTL6 (methyltransferase 6, tRNA N3-cytidine)
- MLH3 (mutL homolog 3)
- MNAT1 (MNAT1 component of CDK activating kinase)
- MNX1 (motor neuron and pancreas homeobox 1)
- MPI (mannose phosphate isomerase)
- MTHFD2 (methylenetetrahydrofolate dehydrogenase (NADP+ dependent) 2, methenyltetrahydrofolate cyclohydrolase)
- NCAM2 (neural cell adhesion molecule 2)
- NEIL2 (nei like DNA glycosylase 2)
- NMNAT1 (nicotinamide nucleotide adenylyltransferase 1)
- NPAS2 (neuronal PAS domain protein 2)
- NT5C2 (5'-nucleotidase, cytosolic II)
- PATJ (PATJ crumbs cell polarity complex component)
- PAX8 (paired box 8)
- PDHB (pyruvate dehydrogenase E1 subunit beta)
- PEMT (phosphatidylethanolamine N-methyltransferase)
- PIGP (phosphatidylinositol glycan anchor biosynthesis class P)
- PIK3R5 (phosphoinositide-3-kinase regulatory subunit 5)
- PLA2G15 (phospholipase A2 group XV)
- PLA2G4B (phospholipase A2 group IVB)
- PLCB2 (phospholipase C beta 2)
- POC1B-GALNT4 (POC1B-GALNT4 readthrough)
- POLR2G (RNA polymerase II subunit G)
- PPCS (phosphopantothenoylcysteine synthetase)
- PTGFR (prostaglandin F receptor)
- QDPR (quinoid dihydropteridine reductase)
- RAD54L (RAD54 like)
- RPE (ribulose-5-phosphate-3-epimerase)
- RPE65 (retinoid isomerohydrolase RPE65)
- RPEL1 (ribulose-5-phosphate-3-epimerase like 1)
- SLC25A10 (solute carrier family 25 member 10)
- SLC27A5 (solute carrier family 27 member 5)
- SOAT1 (sterol O-acyltransferase 1)
- SOS2 (SOS Ras/Rho guanine nucleotide exchange factor 2)
- SRD5A3 (steroid 5 alpha-reductase 3)
- SRM (spermidine synthase)
- SRPRA (SRP receptor subunit alpha)
- ST6GALNAC4 (ST6 N-acetylgalactosaminide alpha-2,6-sialyltransferase 4)
- STAT3 (signal transducer and activator of transcription 3)
- STX12 (syntaxin 12)
- SULT1E1 (sulfotransferase family 1E member 1)
- SUV39H2 (SUV39H2 histone lysine methyltransferase)
- TAS2R60 (taste 2 receptor member 60)
- TBPL2 (TATA-box binding protein like 2)
- TFDP1 (transcription factor Dp-1)
- TFDP3 (transcription factor Dp family member 3)
- TRIP6 (thyroid hormone receptor interactor 6)
- TSC2 (TSC complex subunit 2)
- UGT1A10 (UDP glucuronosyltransferase family 1 member A10)
- UGT1A7 (UDP glucuronosyltransferase family 1 member A7)
- UGT1A8 (UDP glucuronosyltransferase family 1 member A8)
- UGT1A9 (UDP glucuronosyltransferase family 1 member A9)
- UNC5B (unc-5 netrin receptor B)
- UQCR10 (ubiquinol-cytochrome c reductase, complex III subunit X)
- XDH (xanthine dehydrogenase)
- XRCC4 (X-ray repair cross complementing 4)
- ZAP70 (zeta chain of T cell receptor associated protein kinase 70)
